GO term: chemorepulsion involved in postnatal olfactory bulb interneuron migration
Species: Rattus norvegicus
Database: Gene Ontology annotations
Description: The creation and reception of signals that repel olfactory bulb interneurons from the subventricular zone as a component process in tangential migration.
Identifier: GO:0021836
Synonyms: negative chemotaxis involved in postnatal olfactory bulb interneuron migration
Parent terms: is a negative chemotaxis; part of postnatal olfactory bulb interneuron migration
Aspect: biological process
Evidence codes: ISO sequence orthology

Genes annotated directly (2):
- Robo1 (roundabout guidance receptor 1): involved in, ISO
- Slit2 (slit guidance ligand 2): involved in, ISO
